Organism: Rattus norvegicus
Source: Gene Ontology annotations
Aspect: biological process
Evidence codes: IBA biological aspect of ancestor; IEA electronic annotation; ISO sequence orthology; ISS sequence or structural similarity

Genes annotated directly (6):
- Odaph (odontogenesis associated phosphoprotein): involved in, ISS; IBA; ISO
- Cftr (CF transmembrane conductance regulator): involved in, ISO
- Enam (enamelin): acts upstream of or within, ISO | involved in, IBA
- Amtn (amelotin): involved in, IEA; ISS; IBA; ISO
- Dspp (dentin sialophosphoprotein): acts upstream of or within, ISO
- Slc4a2 (solute carrier family 4 member 2): involved in, ISO

GO term: positive regulation of enamel mineralization
Any process that activates or increases the frequency, rate or extent of enamel mineralization, the deposition of calcium salts in tooth enamel.
Identifier: GO:0070175
Parent terms: is a positive regulation of tooth mineralization; is a regulation of enamel mineralization
Regulates: positively regulates enamel mineralization
